neurodevelopmental disorder with variable motor and speech impairment
Danio rerio, Alliance of Genome Resources disease annotations

An autosomal dominant intellectual developmental disorder characterized by delayed psychomotor development and hypotonia apparent from early infancy, resulting in feeding difficulties, ataxic gait or inability to walk, delayed or absent speech development, and impaired intellectual development that has material basis in heterozygous mutation in the DHX30 gene on chromosome 3p21.

Identifier: DOID:0070756
Synonyms: DHX30-RELATED CONDITION; NEDMIAL
Parent terms: is a autosomal dominant intellectual developmental disorder; is a language disorder
Evidence codes: IEA electronic annotation

Associated genes (1):
- dhx30 (DExH-box helicase 30): implicated via orthology, IEA based on DHX30 (Hsa)
